Organism: Homo sapiens
Source: ChEA3 tissue library, osteoblast
Content: genes co-expressed with the factor in samples of this tissue

Co-expressed genes (300):
DPYSL2 INPP5B TAS1R3 PDE4B ABCA7 CDHR5 ZC3H6 EVC2 SEC14L5 RETREG2 RYKP1 CREBRF RP11-474L11.5 MAGI2 ABCA13 EFHC1 RP11-1023L17.1 EML6 MDM4 SLC16A4 RP11-274J7.3 AC005189.6 ANKRD10 INSR SFT2D2
PTPRS NXNL2 CCN5 ZNF808 ODAD1 PPL EIF4B CTD-2375G15.1 CFI PATJ ACSS3 KIAA1614 DPYD RELL1 GAPDHP39 ACACB ALPK1 FBXL20 IRF2BP2 TRPS1 CSPG4P12 MCCD1 GUSBP4 SLC5A3 AP000925.2
POU5F1P5 HNRNPRP1 GARNL3 BRD7P4 ZBTB25 COX6CP14 H2BC6 TENT5A RP11-157K17.5 KANSL1L RP11-571F15.2 SCAI RPL17P40 B4GALNT2 CUL9 ORAI3 AC006461.2 GFRA1 STARD9 AP3B2 TOR1AIP2 RPS20P20 AMFR ZNF8 TNRC6B
PTEN USH2A SELENOP RP11-697H9.5 SFRP4 SPEF2 PPP1R3E ITGB8 C14orf132 WHAMMP3 CCNG2 ZBTB38 POU5F2 SLC25A39P1 ATP5PBP1 GTF2IRD2B FMO5 IL7 ZBTB44 TCTN2 RP11-420A21.1 DIP2C-AS1 PRDX2P3 PIAS2 CTD-2342N23.2
OMG CTD-2311M21.2 DNM1P51 ACAP1 ANKRD36B MEGF11 RP11-479F13.1 CTB-20D2.1 AC019070.1 RNF213 ZBTB20 HOXA6 PSMD10P1 TESPA1 RPL36AP41 SLC27A1 AC016549.1 AL354822.1 DEGS2 RETREG3 CEP295NL RP11-98J23.1 SPATA31G1 RP11-646I6.3 LECT2
PATE4 TCP11L2 CFAP69 RP1-261D10.1 RP11-52I18.1 DELEC1 MTND2P2 ZNF141 RASA2 HIPK3 RP1-168P16.3 ADAM32 SZT2 SETP6 MAP1LC3P SBF2 ABCA6 RUFY3 MTR GLIPR1L1 TBCAP2 FBXW7 ABCA9 KLHL24 SLC2A3P2
CHMP1B2P AC012066.1 SLC24A2 ELOA3P GGNBP1 LRIG2 PNPT1P1 SERPINA10 PRR13P1 IRAK1BP1 C19orf67 TRIM2 SHOC1 DYRK1A MAP3K4 RAB5CP1 VNN3P RLIMP1 HSPA8P19 HSPE1P13 RPL36AP48 TPCN2 GPR137C SPIDR ACTR3C
ERVFRD-1 DNAH11 DHX40 CAPS2 AC006355.3 CMYA5 SLC1A6 RP11-317B17.4 CSPG4P10 KCTD18 ZNF264 YBX1P3 RP11-161H23.8 DNAH7 RP11-54P19.1 RP11-1J11.1 TMEM67 FGGY RP11-174F8.1 FBXL2 RPL3P6 OTUD4P1 SRMP2 RP11-801G16.2 MTND5P26
RTEL1P1 ETF1P2 ZNF442 AC003989.3 THUMPD3P1 RP11-81B10.2 RHOBTB3 OR11A1 ATM BAZ2B AP000769.1 TVP23CP1 TATDN1P1 OFD1P17 AGO3 AC159540.14 POFUT4 BNIP3P42 PLEKHA5 ZSWIM1 ZNF429 CA1 FABP5P5 HLA-DPB2 AC002543.2
RP11-491H9.4 ACSM3 GOLGA2P5 LRRTM2 RP11-295B17.6 TRAPPC3L BICC1 LHFPL5 DGLUCY ANKRD36 H2BC15 RP11-252A24.2 CROCCP3 RPL23AP32 TCF4 RC3H1 TOGARAM1 ASPA H2BC4 ERVW-1 UHRF2P1 TEX9 MRPL37P1 RTL1 TTC34
SHLD2P2 H2AC6 RP11-974F13.5 RP11-170N16.2 ATG14 RP11-393I2.2 PPEF2 ATP8A2P2 CIAO2AP1 RP11-320P11.1 DDX18P5 RP11-176H8.1 RP11-386I23.1 PABPN1L ACVR2B HBP1 H1-5 RP11-2J18.1 RP1-27C22.1 AP004289.2 LBP HMGB1P23 CYP46A1 ZNF717 RP11-403I13.9
FMO3 PLLP POLM H6PD SNX33 KCNJ13 RP11-225N10.3 RP5-979D14.1 ZBTB3 RP11-9J18.1 GCSAML PARD3 BLID BHMT RP11-453N18.1 EML2 SNX29 RP11-108A14.2 GNG10P1 MARK2P8 FBXL4 RP11-5N19.3 H4C8 RP11-455G16.1 TRIM17

Transcription factor: DBP (D-box binding PAR bZIP transcription factor)
